# glycine hydroxymethyltransferase activity

Organism: Aspergillus nidulans FGSC A4
Source: Gene Ontology annotations
Aspect: molecular function
Evidence codes: IBA biological aspect of ancestor; IEA electronic annotation

Catalysis of the reaction: (6R)-5,10-methylene-5,6,7,8-tetrahydrofolate + glycine + H2O = (6S)-5,6,7,8-tetrahydrofolate + L-serine.

Genes annotated directly (2):
- ANIA_03058 (glycine hydroxymethyltransferase SHM2): enables, IBA; IEA
- ANIA_10745 (serine hydroxymethyltransferase): enables, IBA; IEA

Identifier: GO:0004372
Parent terms: is a hydroxymethyl-, formyl- and related transferase activity
